Organism: Candida dubliniensis CD36
Source: Gene Ontology annotations
Aspect: molecular function
Evidence codes: IEA electronic annotation

Genes annotated directly (1):
- FAA4: enables, IEA

GO term: oleoyl-CoA ligase activity
Catalysis of the reaction: ATP + oleic acid + CoA = AMP + diphosphate + oleoyl-CoA.
Identifier: GO:0090434
Synonyms: oleoyl-CoA synthetase activity
Parent terms: is a long-chain fatty acid-CoA ligase activity
